Set: HLFA
Species: Homo sapiens
Database: Harmonizome dataset CCLE Cell Line Gene CNV Profiles
Description: disease: epidermoid carcinoma (Cell Line Ontology, CLO_0003783)
Set type: cell line
Association: gene-cell line associations by copy number variation of gene across cell lines
Measurement: copy number variation by microarray

High copy number (34):
- HMX1 (H6 family homeobox 1)
- LOC650293
- USP17L30 (ubiquitin specific peptidase 17 like family member 30)
- USP17L27 (ubiquitin specific peptidase 17 like family member 27)
- USP17L24 (ubiquitin specific peptidase 17 like family member 24)
- USP17L25 (ubiquitin specific peptidase 17 like family member 25)
- USP17L19 (ubiquitin specific peptidase 17 like family member 19)
- USP17L17 (ubiquitin specific peptidase 17 like family member 17)
- USP17L15 (ubiquitin specific peptidase 17 like family member 15)
- USP17L13 (ubiquitin specific peptidase 17 like family member 13)
- USP17L12 (ubiquitin specific peptidase 17 like family member 12)
- USP17L11 (ubiquitin specific peptidase 17 like family member 11)
- USP17L10 (ubiquitin specific peptidase 17 like family member 10)
- USP17L18 (ubiquitin specific peptidase 17 like family member 18)
- USP17L9P (ubiquitin specific peptidase 17 like family member 9, pseudogene)
- USP17L26 (ubiquitin specific peptidase 17 like family member 26)
- USP17L29 (ubiquitin specific peptidase 17 like family member 29)
- USP17L6P (ubiquitin specific peptidase 17 like family member 6, pseudogene)
- USP17L21 (ubiquitin specific peptidase 17 like family member 21)
- USP17L28 (ubiquitin specific peptidase 17 like family member 28)
- USP17L22 (ubiquitin specific peptidase 17 like family member 22)
- USP17L20 (ubiquitin specific peptidase 17 like family member 20)
- USP17L5 (ubiquitin specific peptidase 17 like family member 5)
- DEFB131A (defensin beta 131A)
- SNORD115-3 (small nucleolar RNA, C/D box 115-3)
- SNORD115-4 (small nucleolar RNA, C/D box 115-4)
- SNORD115-6 (small nucleolar RNA, C/D box 115-6)
- SNORD115-7 (small nucleolar RNA, C/D box 115-7)
- SNORD115-8 (small nucleolar RNA, C/D box 115-8)
- SNORD115-12 (small nucleolar RNA, C/D box 115-12)
- SNORD115-9 (small nucleolar RNA, C/D box 115-9)
- SNORD115-5 (small nucleolar RNA, C/D box 115-5)
- GBA1 (glucosylceramidase beta 1)
- GBA1LP (glucosylceramidase beta 1 like, pseudogene)

Low copy number (30):
XRCC4 SNORD115-27 LOC642426 OR11H12 PTX4 RETREG1 PNMA5 SNORD115-21 ZNF473CR SNORD115-15 UGT2B15 SNORD115-11 SNORD115-29 SNORD115-43 SNORD115-36 RAB3C SNORD115-10 SNORD109A SNORD109B ZBTB46 REEP5 SRP19 ZNF705G TMLHE TRIM49
LOC100134317 TUSC3 LINC00665 CCDC102B GRIK2
